GO term: B cell costimulation
Species: Canis lupus familiaris
Database: Gene Ontology annotations
Description: The process of providing, via surface-bound receptor-ligand pairs, a second, antigen-independent, signal in addition to that provided by the B cell receptor to augment B cell activation.
Identifier: GO:0031296
Synonyms: B cell co-stimulation; B lymphocyte co-stimulation; B lymphocyte costimulation; B-cell co-stimulation; B-cell costimulation; B-lymphocyte co-stimulation
Parent terms: is a lymphocyte costimulation; is a positive regulation of B cell activation
Aspect: biological process
Evidence codes: IBA biological aspect of ancestor; IEA electronic annotation

Genes annotated directly (1):
- TNFRSF13C (TNF receptor superfamily member 13C): involved in, IBA; IEA
